Organism: Mus musculus
Source: Rat Genome Database disease ontology annotations
Evidence codes: IAGP association of genotype and phenotype; ISO sequence orthology

Genes annotated directly (7):
- Cc2d1a (coiled-coil and C2 domain containing 1A): ISO from ClinVar PMID:25066123
- Crbn (cereblon): IAGP from MouseDO
- Eefsec (eukaryotic elongation factor, selenocysteine-tRNA-specific): ISO from ClinVar PMID:25741868
- Lhfpl5 (lipoma HMGIC fusion partner-like 5): ISO from ClinVar PMID:27148795
- Mroh6 (maestro heat-like repeat family member 6): ISO from ClinVar PMID:30787422
- Nsun2 (NOL1/NOP2/Sun domain family member 2): ISO from ClinVar PMID:22541559
- Trappc9 (trafficking protein particle complex 9): ISO from ClinVar

Further genes annotated to more specific terms (117):
Adat3, Alkbh8, Anapc2, Ank3, Apc2, Ascc3, Atp9a, Cacna2d2, Camk2a, Casp2, Cdk10, Cep104, Chd1, Cradd, Edc3, Eef1d, Eif3f, Eipr1, Elac2, Elfn1, Elp2, Epg5, Fam177a, Fbxo31, Ferry3,
Flvcr1, Fmn2, Gemin4, Gemin5, Gon4l, Gpt2, Gria1, Grik2, Grin1, Gtf3c3, Gtpbp3, Heatr5b, Herc2, Hnmt, Impa1, Ints11, Jkamp, Kcnma1, Kdm5b, Kics2, Kiz, Kptn, Lingo1, Lins1, Lman2l,
Lsm1, Man1b1, Mboat7, Med23, Mettl23, Mettl5, Naa20, Nav3, Ndst1, Nsun6, Pan2, Pgap1, Pgap2, Pgap3, Pgbd5, Pidd1, Pigc, Pigg, Pigl, Pigo, Pigv, Pigw, Pigyl, Ppp2r5c, Prss12,
Psmc1, Pus3, Pus7, Rab5c, Rbl2, Rbsn, Rps6kc1, Rsrc1, Rusc2, Sars1, Scamp5, Sgsm3, Shank3, Slc1a4, Slc6a17, Snx27, Spout1, St3gal3, T, Taf13, Taf2, Tbcd, Tbck, Tecr, Tiam1,
Tmx2, Tnik, Tnk1, Tpr, Trappc12, Trappc6b, Trmt1, Tti2, Tusc3, Ufc1, Unc13a, Vars1, Wars2, Washc4, Wdr11, Zbtb11, Zc3h14

Disease: autosomal recessive intellectual developmental disorder
A intellectual disability characterized by an autosomal recessive inheritance pattern.
Identifier: DOID:0060308
Synonyms: autosomal recessive mental retardation; autosomal recessive non-syndromic intellectual disability; autosomal recessive non-syndromic mental retardation
Parent terms: is a autosomal recessive disease; is a intellectual disability
Child terms with annotated genes: neurodevelopmental disorder with microcephaly, absent speech, and hypotonia (1); neurodevelopmental disorder with seizures and impaired intellectual and language development (1); neurodevelopmental disorder with parkinsonism or other movement abnormalities (1); Damseh-Danson neurodevelopmental disorder (1); neurodevelopmental disorder with microcephaly, epilepsy, and brain atrophy (2); infantile hypotonia with psychomotor retardation and characteristic facies-3 (1); autosomal recessive intellectual developmental disorder 82 (1); autosomal recessive intellectual developmental disorder 83 (1); Brunet-Wagner neurodevelopmental syndrome (1); Kariminejad neurodevelopmental syndrome (1); neurodevelopmental disorder with hypotonia, epilepsy, and absent speech (1); autosomal recessive intellectual developmental disorder 78 (1); autosomal recessive intellectual developmental disorder 79 (1); autosomal recessive intellectual developmental disorder 80 with variant lissencephaly (1); autosomal recessive intellectual developmental disorder 81 (1); autosomal recessive intellectual developmental disorder 84 (1); neurodevelopmental disorder with spasticity and poor growth (1); early onset progressive encephalopathy with brain atrophy and thin corpus callosum (1); hyperphosphatasia with impaired intellectual development syndrome (7); neurodevelopmental disorder with cerebellar atrophy and motor dysfunction (1); neurodevelopmental disorder with language delay and seizures (1); spastic tetraplegia, thin corpus callosum, and progressive microcephaly (1); neurodevelopmental disorder with spastic paraplegia and microcephaly (1); neurodevelopmental disorder with seizures, hypotonia, and variable spasticity (1); neurodevelopmental disorder with spasticity, thin corpus callosum, and decreased brain white matter (1); developmental delay with variable cardiac and renal congenital anomalies and dysmorphic facies (1); Al Kaissi syndrome (1); autosomal recessive neurodevelopmental disorder with or without hyperkinetic movements and seizures (1); cerebellar atrophy, developmental delay, and seizures (1); cerebellar atrophy with seizures and variable developmental delay (2); early-onset progressive encephalopathy with brain atrophy and spasticity (1); mitochondrial neurodevelopmental disorder with abnormal movements and lactic acidosis, with or without seizures (3); neurodevelopmental disorder with microcephaly, ataxia, and seizures (1); neurodevelopmental disorder with microcephaly, seizures, and cortical atrophy (1); Dursun-Ozgul neurodevelopmental syndrome (1); FICUS syndrome (1); Li-Takada-Miyake syndrome (1); neurodevelopmental disorder with dysmorphic facies, brain anomalies, and seizures (1); neurodevelopmental disorder with poor growth, seizures, and brain abnormalities (1); neurodevelopmental disorder with poor or absent speech, dysmorphic facies, and behavioral abnormalities (1); neurodevelopmental disorder with progressive spasticity and brain abnormalities (1); neurodevelopmental disorder with thin corpus callosum, hypotonia, and absent language (1); neurodevelopmental disorder with white matter abnormalities and gait disturbance (1); neurodevelopmental disorder with microcephaly, cortical malformations, and spasticity (1); autosomal recessive intellectual developmental disorder 61 (1); autosomal recessive intellectual developmental disorder 72 (1); Rafiq syndrome (1); autosomal recessive intellectual developmental disorder 13 (1); neurodevelopmental disorder with brain abnormalities, poor growth, and dysmorphic facies (1); autosomal recessive intellectual developmental disorder 1 (1); autosomal recessive intellectual developmental disorder 2 (1); autosomal recessive intellectual developmental disorder 3 (1); autosomal recessive intellectual developmental disorder 12 (1); autosomal recessive intellectual developmental disorder 5 (1); autosomal recessive intellectual developmental disorder 6 (1); autosomal recessive intellectual developmental disorder 7 (1); autosomal recessive intellectual developmental disorder 14 (1); autosomal recessive intellectual developmental disorder 18 (1); autosomal recessive intellectual developmental disorder 27 (1); autosomal recessive intellectual developmental disorder 34 (1)
